# UCUGCUC

Organism: Homo sapiens
Source: miEAA, miRBase Seed family mature

microRNAs (1):
hsa-miR-6828-3p
